Gene set: Glycosphingolipid biosynthesis
Species: Homo sapiens
Database: Harmonizome dataset Reactome Pathways 2024
Link: https://reactome.org/PathwayBrowser/#/R-HSA-9840309
Set type: pathway
Association: protein-pathway associations from curated pathways
Measurement: association by literature curation

Genes (19):
- A4GALT (alpha 1,4-galactosyltransferase (P1PK blood group))
- B4GALNT1 (beta-1,4-N-acetyl-galactosaminyltransferase 1)
- B3GNT5 (UDP-GlcNAc:betaGal beta-1,3-N-acetylglucosaminyltransferase 5)
- GAL3ST1 (galactose-3-O-sulfotransferase 1)
- ST6GALNAC6 (ST6 N-acetylgalactosaminide alpha-2,6-sialyltransferase 6)
- B4GALT6 (beta-1,4-galactosyltransferase 6)
- CERK (ceramide kinase)
- B3GALNT1 (beta-1,3-N-acetylgalactosaminyltransferase 1 (Globoside blood group))
- UGCG (UDP-glucose ceramide glucosyltransferase)
- UGT8 (UDP glycosyltransferase 8)
- B4GALT5 (beta-1,4-galactosyltransferase 5)
- ST3GAL5 (ST3 beta-galactoside alpha-2,3-sialyltransferase 5)
- ST3GAL3 (ST3 beta-galactoside alpha-2,3-sialyltransferase 3)
- FUT1 (fucosyltransferase 1 (H blood group))
- B3GALT4 (beta-1,3-galactosyltransferase 4)
- ST8SIA5 (ST8 alpha-N-acetyl-neuraminide alpha-2,8-sialyltransferase 5)
- ST3GAL2 (ST3 beta-galactoside alpha-2,3-sialyltransferase 2)
- FUT2 (fucosyltransferase 2 (H blood group))
- ST6GALNAC5 (ST6 N-acetylgalactosaminide alpha-2,6-sialyltransferase 5)
